Organism: Canis lupus familiaris
Source: Gene Ontology annotations
Aspect: biological process
Evidence codes: IEA electronic annotation

Genes annotated directly (1):
- APOA4 (apolipoprotein A4): involved in, IEA

Further genes annotated to more specific terms (1):
MGST1

GO term: response to lipid hydroperoxide
Any process that results in a change in state or activity of a cell or an organism (in terms of movement, secretion, enzyme production, gene expression, etc.) as a result of a lipid hydroperoxide stimulus. Lipid hydroperoxide is the highly reactive primary oxygenated products of polyunsaturated fatty acids.
Identifier: GO:0006982
Synonyms: response to LHPO
Parent terms: is a response to hydroperoxide; is a response to lipid
Child terms with annotated genes: cellular response to lipid hydroperoxide (1)
